# Facial Dysmorphism, Immunodeficiency, Livedo, and Short Stature

Organism: Rattus norvegicus
Source: Rat Genome Database disease ontology annotations
Evidence codes: ISO sequence orthology

Genes annotated directly (1):
- Pole (DNA polymerase epsilon, catalytic subunit): ISO from OMIM; ISO from ClinVar PMID:17576681

Identifier: DOID:9007936
Synonyms: FACIAL DYSMORPHISM-IMMUNODEFICIENCY-LIVEDO-SHORT STATURE SYNDROME; FILS
Parent terms: is a primary immunodeficiency disease; is a Livedo Reticularis; is a Growth Disorders; is a Skin Manifestations; is a Craniofacial Abnormalities
